# PML body organization (GO:0030578)

Organism: Homo sapiens
Source: miEAA, GO Annotations indirect mature

microRNAs (214):
hsa-miR-8059 hsa-miR-30e-5p hsa-miR-4295 hsa-miR-31-5p hsa-miR-4776-3p hsa-miR-3972 hsa-miR-433-3p hsa-miR-6511a-5p hsa-miR-4443 hsa-miR-222-3p hsa-miR-423-5p hsa-miR-7845-5p hsa-miR-7154-5p hsa-miR-4328 hsa-miR-520c-3p hsa-miR-296-3p hsa-miR-146a-5p hsa-miR-548z hsa-miR-16-5p hsa-miR-377-3p hsa-miR-548ap-3p hsa-miR-578 hsa-miR-548d-3p hsa-miR-4723-5p hsa-miR-30b-5p
hsa-miR-7847-3p hsa-miR-4703-5p hsa-miR-18a-5p hsa-miR-130a-3p hsa-miR-570-3p hsa-miR-30c-5p hsa-miR-199a-5p hsa-miR-548l hsa-miR-584-3p hsa-miR-519a-3p hsa-miR-5010-5p hsa-miR-622 hsa-miR-423-3p hsa-miR-370-5p hsa-miR-548t-3p hsa-miR-19b-3p hsa-miR-100-5p hsa-miR-875-3p hsa-miR-4308 hsa-miR-1247-3p hsa-miR-6732-3p hsa-miR-19a-5p hsa-miR-6880-5p hsa-miR-548ae-3p hsa-miR-302f
hsa-miR-181a-5p hsa-miR-497-5p hsa-miR-4799-5p hsa-miR-378a-3p hsa-miR-8060 hsa-miR-3680-3p hsa-miR-200b-3p hsa-let-7e-5p hsa-miR-219b-3p hsa-miR-504-5p hsa-miR-6754-5p hsa-miR-664a-3p hsa-miR-650 hsa-miR-181b-5p hsa-miR-1202 hsa-miR-145-5p hsa-miR-19b-2-5p hsa-miR-454-3p hsa-miR-557 hsa-miR-548j-3p hsa-miR-1825 hsa-miR-149-5p hsa-miR-6870-5p hsa-miR-301b-3p hsa-miR-7153-5p
hsa-miR-625-5p hsa-miR-4643 hsa-miR-548h-3p hsa-miR-374a-5p hsa-miR-520d-3p hsa-miR-1827 hsa-miR-450b-5p hsa-miR-6838-5p hsa-miR-4790-3p hsa-miR-2054 hsa-miR-548ah-3p hsa-miR-144-3p hsa-miR-885-5p hsa-miR-22-3p hsa-miR-221-3p hsa-miR-548n hsa-miR-183-5p hsa-miR-651-5p hsa-miR-5698 hsa-miR-15a-5p hsa-miR-302c-3p hsa-miR-6512-5p hsa-miR-6751-5p hsa-miR-5006-5p hsa-miR-193b-3p
hsa-miR-548aj-3p hsa-miR-181d-5p hsa-miR-4262 hsa-miR-424-5p hsa-miR-4699-3p hsa-miR-7111-5p hsa-miR-93-3p hsa-miR-6800-5p hsa-miR-1910-3p hsa-miR-1257 hsa-miR-302a-3p hsa-miR-4525 hsa-miR-8485 hsa-miR-519b-3p hsa-miR-589-5p hsa-miR-3942-5p hsa-miR-5093 hsa-miR-200c-3p hsa-miR-23b-3p hsa-miR-934 hsa-miR-18a-3p hsa-miR-6803-5p hsa-miR-548aq-3p hsa-miR-346 hsa-miR-4270
hsa-miR-218-5p hsa-miR-4649-3p hsa-miR-4501 hsa-miR-155-5p hsa-miR-1-3p hsa-miR-3689d hsa-miR-6134 hsa-miR-1228-3p hsa-miR-520e-3p hsa-miR-548bb-3p hsa-miR-146b-5p hsa-miR-302e hsa-miR-9-5p hsa-miR-5011-3p hsa-miR-301a-3p hsa-miR-19a-3p hsa-miR-485-5p hsa-miR-195-5p hsa-miR-760 hsa-miR-520b-3p hsa-miR-4665-5p hsa-miR-519c-3p hsa-let-7b-5p hsa-miR-6884-5p hsa-miR-513a-5p
hsa-miR-510-5p hsa-miR-19b-1-5p hsa-miR-27a-3p hsa-miR-4775 hsa-miR-26a-5p hsa-miR-511-3p hsa-miR-4764-3p hsa-miR-4462 hsa-miR-4733-3p hsa-miR-6750-3p hsa-miR-372-3p hsa-miR-6799-5p hsa-miR-548x-3p hsa-miR-5003-5p hsa-miR-548aa hsa-miR-329-3p hsa-miR-323a-5p hsa-miR-7109-5p hsa-miR-505-3p hsa-miR-6802-5p hsa-miR-652-3p hsa-miR-4645-3p hsa-miR-543 hsa-miR-7852-3p hsa-miR-3666
hsa-miR-10a-5p hsa-miR-328-3p hsa-miR-654-3p hsa-miR-362-3p hsa-miR-6851-5p hsa-miR-548ac hsa-miR-141-3p hsa-miR-181c-5p hsa-miR-2276-3p hsa-miR-302d-3p hsa-miR-506-3p hsa-miR-615-3p hsa-miR-8064 hsa-miR-15b-5p hsa-miR-4715-3p hsa-miR-335-5p hsa-miR-4471 hsa-miR-373-3p hsa-miR-499a-5p hsa-miR-208a-3p hsa-miR-211-3p hsa-miR-302b-3p hsa-miR-125b-5p hsa-miR-520a-3p hsa-miR-324-5p
hsa-miR-130b-3p hsa-miR-4441 hsa-miR-6509-5p hsa-miR-3177-5p hsa-miR-30a-5p hsa-miR-30d-5p hsa-miR-1275 hsa-miR-4666b hsa-miR-507 hsa-miR-3612 hsa-miR-4288 hsa-miR-632 hsa-miR-4772-3p hsa-miR-548am-3p
